mitochondrial DNA depletion syndrome 14
Homo sapiens, Rat Genome Database disease ontology annotations

A mitochondrial DNA depletion syndrome that is characterized by severe lethal infantile mitochondrial encephalomyopathy and hypertrophic cardiomyopathy, with hypotonia and peripheral hypertonia with opisthotonic posturing, as well as feeding difficulties and profound neurodevelopmental delay, and has material basis in homozygous mutation in the OPA1 mitochondrial dynamin like GTPase gene on chromosome 3q29.

Identifier: DOID:0080336
Synonyms: mitochondrial DNA depletion syndrome 14 (cardioencephalomyopathic type); mitochondrial DNA depletion syndrome 14 (encephalocardiomyopathic type); MTDPS14
Parent terms: is a mitochondrial DNA depletion syndrome; is a mitochondrial myopathy; is a mitochondrial encephalomyopathy
Evidence codes: IAGP association of genotype and phenotype

Genes annotated directly (1):
- OPA1 (OPA1 mitochondrial dynamin like GTPase): IAGP from ClinVar; IAGP from OMIM; IAGP from ClinVar PMID:11017079; 5 more
